Gene list: histone kinase activity
Species: Homo sapiens
Database: Harmonizome dataset GO Molecular Function Annotations
Description: Catalysis of the transfer of a phosphate group to a histone. Histones are any of a group of water-soluble proteins found in association with the DNA of plant and animal chromosomes. (Gene Ontology, GO_0035173)
Link: http://amigo.geneontology.org/amigo/term/GO:0035173
Set type: molecular function
Association: gene-molecular function associations from curated gene annotations
Measurement: association by literature curation

Genes (20):
- ATM (ATM serine/threonine kinase)
- AURKA (aurora kinase A)
- AURKB (aurora kinase B)
- AURKC (aurora kinase C)
- BAZ1B (bromodomain adjacent to zinc finger domain 1B)
- CCNB1 (cyclin B1)
- CDK1 (cyclin dependent kinase 1)
- CDK2 (cyclin dependent kinase 2)
- CHEK1 (checkpoint kinase 1)
- DCAF1 (DDB1 and CUL4 associated factor 1)
- HASPIN (histone H3 associated protein kinase)
- JAK2 (Janus kinase 2)
- PKN1 (protein kinase N1)
- PRKAA1 (protein kinase AMP-activated catalytic subunit alpha 1)
- PRKAA2 (protein kinase AMP-activated catalytic subunit alpha 2)
- PRKCA (protein kinase C alpha)
- PRKCB (protein kinase C beta)
- RPS6KA4 (ribosomal protein S6 kinase A4)
- RPS6KA5 (ribosomal protein S6 kinase A5)
- VRK1 (VRK serine/threonine kinase 1)
